GO term: secretory granule organization
Species: Drosophila melanogaster
Database: Gene Ontology annotations
Description: A process that is carried out at the cellular level which results in the assembly, arrangement of constituent parts, or disassembly of a secretory granule. A secretory granule is a small subcellular vesicle, surrounded by a membrane, that is formed from the Golgi apparatus and contains a highly concentrated protein destined for secretion.
Identifier: GO:0033363
Synonyms: secretory granule organisation
Parent terms: is a vesicle organization; part of endomembrane system organization
Child terms with annotated genes: acrosome assembly (2); secretory granule maturation (1)
Aspect: biological process
Evidence codes: IMP mutant phenotype

Genes annotated directly (7):
- AP-1gamma (Adaptor Protein complex 1, gamma subunit): involved in, IMP PMID:21490149
- AP-1mu (Adaptor Protein complex 1, mu subunit): involved in, IMP PMID:21490149
- Arl1 (ADP ribosylation factor-like 1): involved in, IMP PMID:24610947
- Chc (Clathrin heavy chain): involved in, IMP PMID:21490149
- Pgant4 (Polypeptide N-Acetylgalactosaminyltransferase 4): involved in, IMP PMID:24799692
- Pi4KIIalpha (Phosphatidylinositol 4-kinase II alpha): involved in, IMP PMID:22791894
- Tango1 (Transport and Golgi organization 1): involved in, IMP PMID:24799692

Further genes annotated to more specific terms (3):
CG8841 fws scat
